# mitochondrial ribosome

Organism: Homo sapiens
Source: Harmonizome dataset COMPARTMENTS Curated Protein Localization Evidence Scores
Set type: cellular component
Association: protein-cellular component associations by integrating evidence from manual literature curation
Measurement: association by literature curation

A ribosome found in the mitochondrion of a eukaryotic cell; contains a characteristic set of proteins distinct from those of cytosolic ribosomes. (Gene Ontology, GO_0005761)

Genes (54):
MRPS33, MTERF4, MRPL28, MRPL20, MRPL27, MTG1, MTG2, MRPS21, MRPS22, MRPS24, ZNF713, MRPL51, MRPL41, KGD4, MRPL32, MRPL35, MRPL34, MRPL37, MRPL36, MRPL9, MRPL3, MRPL58, MRPS26, MRPS28, MRPL48,
MRPS15, MRPS14, MRPL18, MRPL13, MRPL12, MRPL11, MRPS18A, MRPS18B, MRPS18C, MRPS16, MRPL49, MRPS17, MRPS9, MRPL42, MRPL43, MRPL39, NSUN4, MRPL10, MRPS35, MRPS12, MRPL40, MRPL23, MRPL55, MRPS11, MRPL52,
MRPL57, MRPS31, MRPL47, DAP3
